Set: ANXA1
Species: Homo sapiens
Database: Harmonizome dataset Pathway Commons Protein-Protein Interactions
Description: annexin A1. This gene encodes a membrane-localized protein that binds phospholipids. This protein inhibits phospholipase A2 and has anti-inflammatory activity. Loss of function or expression of this gene has been detected in multiple tumors. [provided by RefSeq, Dec 2014] (NCBI Entrez Gene Database, 301)
Link: http://www.ncbi.nlm.nih.gov/gene/301
Set type: interacting protein
Association: protein-protein associations from low-throughput or high-throughput protein-protein interaction data
Measurement: association by data aggregation

Genes (1836):
PSMC3, RARS1, WRNIP1, CAPZB, TNRC6B, SNX12, BASP1, RRAS2, PRPF8, PRKCSH, TUBB, ALDH18A1, CFL1, DOCK7, PIN1, PLOD1, ARPC3, IGHA1, NARS1, PTK2, NDUFS3, FUS, ITGB5, HGS, CALCOCO2,
SNRPA, FLCN, TOP2A, STARD5, PDLIM5, PLS3, SCAMP1, SEPTIN7, RAB5C, CANX, DDX6, SIK2, BAG6, BRIX1, RHOT1, OSBP, SDHA, RALY, DOK1, AGO2, RPS14, SNRPA1, PIM1, SYK, ERP29,
SDHB, NSUN4, GMPS, PDS5B, NUP155, RTCB, HSPE1, USP15, PPP1R8, CCT8, C18orf32, NDUFV2, ANK2, HSPA8, RAC1, ACTN4, EBNA1BP2, SNU13, HSD17B10, RPL28, IGHM, VAC14, INA, STAG1, RPS19,
DSC1, CWC27, TAF15, RPL29, RPA2, SPTAN1, KRT9, AHCY, SLMAP, LSM2, GEMIN5, KRT3, RPL10L, COPE, NPM1, NSMCE3, PFDN2, CKAP4, ENO1, TK1, SRSF9, TLE3, CLTC, ARAP1, PMVK,
DDX20, RCC1, BUB3, RHOT2, ALDH2, PAFAH1B3, ATG3, PYCR1, H1-10, COPA, MCM2, YTHDF2, COLGALT1, SEPTIN8, MSH6, IKBKE, CD9, ACOT11, RBM34, MRPL43, GPC6, PPP2CA, RPS20, U2AF1, APOBEC3B,
RBX1, XPO6, PSMD12, CUL5, IQGAP3, STEAP3, ACTB, EFTUD2, CNOT1, PSMA2, SFXN1, KIF2A, GCN1, FLNA, LAMB2, MPO, KRT6A, PPP1CA, STAM, FKBP4, PA2G4, CCDC50, COASY, DDX5, RPS2,
PELP1, DSTN, STOML2, RPS3, CAD, RDX, RPL7, GTF2F2, USP28, PDCD4, ADAM10, HP1BP3, EEF1D, DES, SGPL1, PAFAH1B2, SLC2A3, RAB14, RPA1, NCBP1, CDK4, SNRPD3, ANKHD1, DTYMK, GLUD1,
PSMA3, SNRNP200, PSMD13, ACTA2, LGR5, DNAJB1, HMGB2, RSF1, CDIPT, H2BC12L, NBR1, RPS15A, HNRNPC, AIMP1, UBQLN2, ACP1, RACGAP1, ARFGEF2, PRKCA, CTPS1, STX12, HNRNPH1, RPS4X, CDC5L, DDX21,
PLA2G4B, KRT76, CADPS2, PSMB4, ATF2, DIDO1, SMR3B, KRT2, GNAI2, S100A11, EIF2S1, PSMG2, RPL10, CCAR1, RNH1, ANO5, SET, PHACTR4, AIFM1, EME1, MOV10, EEF1A1, GRB2, PRPF39, SMAD4,
RPS24, PPP5C, RPS6KA5, HIP1, RPL6, STX5, TGM1, SDF4, CCDC85C, STAT3, KTN1, FUBP3, MOGS, STAMBPL1, UCHL3, KLC4, WDCP, KRT78, CISD2, PSMA4, STRAP, RBMXL2, RIPK1, DVL1, TMX1,
SYNCRIP, ACTN1, LETM2, UBC, CDCP1, PRDX6, PRRC2C, STX17, BMP2K, TRRAP, RASSF1, GABARAPL1, FDFT1, QKI, ATP6V1B2, RINT1, DNAJC10, ANXA5, STK10, ARHGAP8, SNPH, HDAC1, TRAP1, FER, USH1C,
VIM, AHSG, RPS3A, ATP1B3, PFN1, AIMP2, NSF, APOBEC3C, PSME3, VPS26A, S100A8, RALA, EXOC6, ATP6V1A, KRT85, SF3B1, POLR2A, LYPLA1, DDX3X, KRT4, PGAM5, SLX4, KRT10, PDHA1, RAB12,
RRBP1, ATP6V0D1, PPIA, WDR11, KRT19, PSMC5, CORO1C, PRDX2, TMED2, STRN, ARF5, PAGR1, RPL13, EIF3L, RPS13, NUP93, P4HB, MAPK8, HOOK1, RAB9A, DBR1, VPS25, DSP, FNBP1L, RPS7,
GBF1, GALE, SLC25A12, SEPTIN14, LSM12, EXOSC10, ELMO3, ALDH9A1, MRPL13, LRBA, HNRNPA3, LRIF1, CLIC1, EIF4E, VPS29, DECR1, RBM12, ALDOA, PSMD4, H3-4, FCHO2, SF3B4, AP1G1, RPL17, CALM1,
TOP1, RAC2, RPN1, ESYT1, MRE11, PPIH, APOE, ATP5F1C, AAK1, ACO2, PPM1B, YME1L1, RBM4, PFN2, RBBP6, MARS1, IGLC1, PKN1, KEAP1, ATP6V1E1, VAPB, ANXA11, ARMC8, AP3S1, POF1B,
RPL27, LRCH4, CBR3, RTRAF, PSMA6, KIF5B, VAPA, RELA, PKM, PRPH, PRAF2, S100A9, MYL12A, DUSP3, ERLIN2, BCKDHA, HIP1R, PLIN3, RASSF2, PSMA1, NUP188, OSBPL10, AP2M1, EIF2B1, PTPRF,
ILKAP, MYO1D, TOMM34, PABPC1, MAPK14, KRT31, PSMB2, RTN3, ACSM3, RRAS, RABEP1, CPNE3, PRKACA, CHP1, LIMS1, DDX39B, HNRNPL, FASN, ASPH, SNX4, SUPT16H, SUB1, HSPG2, SCARB2, SCFD2,
PDIA3, EIF5A2, SMAP2, AURKB, ARHGAP35, RPL15, ANP32B, NHP2, XPO1, XPO4, TXLNA, TAP2, SMC3, SRP9, PRKCI, TMED10, KCTD13, STARD10, STAT1, PSMD9, MACROD1, PSMA7, CS, AGR2, RASSF6,
ACTG1, ELAVL1, VAMP8, NOP58, PSMD11, WASHC2A, PPP1R13B, DUT, WASL, RAD54L2, DAB2, RAE1, HADHA, GAR1, PI4KA, CARM1, MRPS6, LRRC59, LCK, PRKCB, CHMP1B, BOLA2, SNRPC, RAB18, RPL13A,
EIF3C, MEMO1, EEF1A2, CLNS1A, CKAP5, EIF3M, VCL, UBE2L3, KRT17, CLPB, HSP90B1, PLEKHA7, TRA2A, PDAP1, SART3, ATP6V1G1, ESD, PRPF19, ECH1, UNC119, DYNC1I2, NUP214, GGCT, RPS27, HPRT1,
SEPTIN11, KIF2C, IGF2BP2, GOSR2, CYLD, CSAD, STK4, RAB23, GSN, BZW2, LMNB1, DYNLL1, LARS1, EHD4, HNRNPU, VCP, EPB41L1, XPOT, ADAMTSL4, SLC25A1, HCFC1, ITGA4, CAB39, UBR4, COX11,
BAZ1A, RASL11A, USP39, LAMP1, MET, PCM1, DDX47, TMED9, POLR1A, CTNND1, RPS6KA3, EZR, SAMHD1, ANXA7, MCM7, ABCF1, LAGE3, WWOX, RALB, GOPC, STON2, SEPTIN9, MSN, SERPINH1, UBE2D1,
RPS5, METAP2, PLEKHA2, RBBP4, HNRNPH2, RPL14, SUMO3, RPL36, RAB17, AP3D1, RPL37A, TNPO1, KIF4A, ZFYVE1, EPS8L3, SEPTIN2, CYCS, VPS28, NAP1L1, EIF2B5, AFDN, SCAMP3, KIFC1, IWS1, MTHFD1,
HNRNPAB, H2BC14, CTSG, PSMC6, RBBP7, ANXA9, EPB41, SEL1L, ACAP2, ZWILCH, PCBP2, OSBPL8, EIF4H, DMBT1, FLG2, SPTBN1, CCT2, IST1, PPID, RCN2, MGMT, GOSR1, DLST, CAMKK2, ANXA2,
SLC25A13, CYP2C8, OTUB1, ARF1, SPRR2E, KPNA2, SERBP1, GRWD1, SCAP, PARP1, UBE2M, UCK2, BAZ1B, STBD1, ATAD3A, ATP1A1, RAB13, GNL3, VAMP7, INPPL1, IGKV1-5, RAB1A, MARK3, SRI, NEFM,
ETF1, RPL8, ACADVL, STIP1, CDH1, RAB7A, CAND1, SIRT7, BET1, SRM, SUMO1, H2BC7, ITGAV, GAPDH, SERAC1, PRKDC, PITPNA, COPS6, MYL6B, CLIC5, SCP2, EXOC3, NUDT1, MYO6, RPS11,
ITGA5, RBM3, SCFD1, AP2A1, DNAJC7, ATP4A, KBTBD6, ITGA6, DCTN2, EIF2B3, HK2, TBC1D4, CDC45, DGAT2L7P, IQGAP1, VPS36, EIF2B4, FAU, HBG2, EIF4A1, VPS16, GIGYF2, CIRBP, EIF3F, RASSF8,
EPCAM, TLN1, IMMT, RAB6A, KIF5A, USPL1, ABCD3, AP1B1, MVP, KYAT3, PDCD5, ERO1A, ZW10, TBKBP1, H2BC13, HDAC6, VPS51, PDHB, GP1BB, KMT2B, NIF3L1, EXOSC9, CHLSN, NME1, PPP1CC,
ACTBL2, KRT8, GOLIM4, RPS16, PGAM2, PPIF, PRKAB1, PLK1, PABPC4, FERMT3, IPO4, LDHA, PRPF6, RAB33B, TNFAIP8, SYNGR2, DDR1, RPL12, LLGL1, TLN2, PAICS, CAMK2D, TIMM50, GSK3B, HECW2,
STMN1, PHGDH, AURKA, KLHL23, EIF2B2, ZFPL1, VPS35, MYH10, PHB1, LYAR, ATP2A2, SFT2D3, PPP1R2, GSTK1, MICU2, RUVBL1, ACTR3, EIF2S2, AKT1S1, RAB2B, RAVER1, EIF4G1, PIK3R1, PHLDA1, KRT24,
ATP5F1A, SKP1, HNRNPR, DHX9, IARS1, FUBP1, ADRM1, KIF20B, SMN2, MUS81, RPL11, MTREX, C1orf35, CAPRIN1, TUBA1B, FLII, DYNC1LI2, MACF1, GSTO1, AZGP1, COG4, CTNNB1, EIF4A2, ELL, DDX42,
LMNA, PLEKHA5, CSNK1A1, RAN, STAT2, DHX16, ALDH1B1, HNRNPM, CHMP5, RPL19, LYPLA2, DDX1, ALDH3A2, EDC4, CUL3, RPL38, TAP1, EMILIN3, EIF5B, EIF3B, GBE1, SERPINB2, RPL3, PHF5A, GNB1L,
NUP210, RAB19, SLC7A1, VIPAS39, CTNNA2, GLUD2, MRPS23, SNRPE, PLEKHG3, SNRPF, MYH9, MYO18A, ESYT2, U2SURP, SSR4, CD4, TPR, S100A10, AKR7A2, SMCHD1, MAP2K3, LASP1, RAB3GAP1, PFKM, RAP2B,
DYNC1H1, HSPH1, RTN4, LCP1, PRKAB2, IGLC6, NAA15, BTBD9, YWHAE, ERCC1, ERCC4, KRT77, USP9X, RPS8, ANKRD17, STX4, KRT73, PSMC1, PRPS2, GNAI1, SNRPB, SLX1B, RASSF10, RPS26P11, KRT15,
PSMB1, ANXA6, CCT3, RASSF7, KRT6C, VPS13A, EPS8L2, CDC42, TGM3, DIAPH1, SRC, DLG3, CTTN, NDUFA5, TEX10, UBE2N, RAB5A, TP53BP2, RPL23A, ATP6V1C2, RACK1, H2AC12, PRKAR2A, KRAS, IMPDH2,
COL1A1, POLR2C, SQOR, TFRC, G6PD, DLD, ILF3, EIF3K, CHD4, PCMT1, EIF2D, PUM1, VARS1, MYL6, ACOX1, PSMD2, DVL2, KPNA3, CORO1B, UQCRC2, USP8, NEK9, SSBP1, TIMM17B, CCT6A,
S100A7, KRT82, DLAT, CKB, TPM1, GRPEL1, ALDOC, IPO7, RAB43, ANKRD11, CSNK2A2, NRBP1, LONP1, CDK5, MCM5, TM9SF1, KRT75, NIPSNAP1, RPTN, GEMIN6, HMGB3, ST13, TFG, PSMG1, EIF4G2,
NUDT21, UBL5, CHMP1A, NUP88, IGF2BP1, YWHAG, DNM2, KRT7, GNB1, MICU1, PTTG1IP, EHD1, SLC1A5, FH, PLCB3, KCMF1, MAPK1, RPS23, CTNNA1, COXFA4, PLS1, FLNC, ATM, PRPF38B, TBC1D2B,
GNA11, LRCH2, SSRP1, RPS25, H2AC19, RPN2, NIPSNAP2, HNRNPA0, PITPNB, DHX15, RPS9, BYSL, CSTA, UBE2NL, ACAT1, SLC25A11, PPP2R1A, SF3A3, BROX, RAB35, SIK3, RBM25, CAPNS1, GOLPH3, FLOT2,
AGK, SLK, UTP18, SURF4, MRPL19, RASSF3, PCBP1, HSPB1, STOM, H2AC4, EIF3I, DAZAP1, STX3, NXF1, GNAI3, MCM4, MUC13, ANXA3, RPSA, RAPGEF4, TKT, CHMP4B, GLS, SERPINB13, ELANE,
PSEN1, YBX1, SNRPG, PDCD10, CDC37, EWSR1, GLG1, CLTB, ACADM, AHNAK, BCCIP, RPS18, FAF1, PIP, TNK2, ATG4B, CHEK1, PRKAG1, QPCT, FN1, TPI1, RPS15, PPP1CB, TUBB6, PRDX3,
FARSB, HEATR1, GALK1, EXOC4, PLOD3, RPL18, ARF6, EPPK1, ARPC4, TNIK, KLC1, PKN2, MOSPD2, RPS6KA4, IGKC, TOMM70, EEF1B2, HLA-A, NDUFS2, TP53BP1, YTHDF1, PPIL1, LGALS7B, PUF60, TRAPPC3,
H2BC11, PES1, ARG1, SMARCA5, NAPG, DNMT1, ATP5MG, SPRR1A, SFPQ, FLNB, RIF1, DARS1, RPS12, IPCEF1, PTPN1, CAMK2G, PPP1R7, MAP3K11, TUBA4A, PPL, STAT5B, DCTN3, CALU, APBB1, IGHG2,
RAB11A, UBD, EIF3D, MARK4, HNRNPA2B1, EPS15, ERGIC3, ARL8A, ERLIN1, PTPN11, RAP1B, BIN1, VPS33B, KRT16, HSPD1, DIP2B, MCM6, CTSD, IGHG1, GNAS, SAV1, TCP1, PGD, HLA-H, IGF2BP3,
H2BC9, ATP5PO, CBX3, KIDINS220, TUBA1C, MACROH2A1, RPL31, EIF2S3, MRTO4, SAR1B, DYSF, ARCN1, SRPK1, BZW1, MME, HSP90AB1, STXBP2, RASSF4, AKR1C1, PCBD1, MELK, BSG, COG3, PRMT1, DNAJC13,
RANBP1, CDK3, JAK1, COPG2, TF, EXOC5, EMG1, NTPCR, MAPRE1, VAMP3, HSP90AA2P, EGFR, NUMA1, NQO2, STAU1, RABAC1, HMGB1, MAD2L1, HRNR, BAG2, ABR, HSPA1B, CASK, PSMD6, MYH14,
DVL3, NSUN2, QARS, ERGIC1, CZIB, CCDC85B, SNX3, RASSF9, HNRNPA1, TMLHE, SRSF3, EIF5, RIMS1, RPS6KA6, KRT84, SMC4, PRKAG2, TENM3, ATP6V0C, MAP1S, SRP72, ITGB1, TPM3, TCEAL2, DHRS2,
TOM1, RPL22, IGF2R, CLTA, RAB39A, CACYBP, DIMT1, SLC7A5, KRT13, RAP1A, RPL23, PPT1, HSPA5, COPB2, HUWE1, ACTR2, ABHD10, RHOB, EIF4A3, ASPSCR1, PTK2B, EXOC1, PPP2R2B, CBL, AZI2,
SLX4IP, CLINT1, HSD17B4, H2AC7, DOCK6, CDK1, STX7, CAPN1, SEC24A, AP2B1, FAM120A, ENPP1, H1-5, NFKBIA, GTPBP4, FRMPD3, TANK, CTSH, WBP2, SLC2A1, GTF3C1, H2AJ, PSMD1, EPHA2, SND1,
LIMA1, SNF8, GSK3A, MATR3, SRRT, GYG1, PRICKLE3, TAGLN2, PSMD3, CRNN, KRT5, H1-2, RPS17, VTN, SQSTM1, DNMBP, YBEY, XRCC6, TPM4, BAIAP2, PKLR, TJP1, DYNC1LI1, ATP6V1D, HSPA6,
HBZ, CDK2, SNX2, VTA1, MIF, SIGMAR1, DGKQ, HMGA1, TRAPPC4, BLOC1S5, RPL35A, DDX41, AIDA, CAVIN1, RHOC, HSP90AA1, FPR1, RANBP17, ABL1, SRSF6, RPLP2, PRDX4, KPNB1, TUBB4B, MYO7B,
EEF1E1, TRIM24, VPS37B, COL17A1, COMMD3, HACD3, KRT18, MRPS9, GABARAP, UCHL5, CAMK1D, DCD, AP2S1, CSNK2B, NAPA, CHMP2A, DSG1, YWHAZ, OAT, SFN, GABARAPL2, PRKCD, B2M, PCNA, PARS2,
PKP1, MAP4, ECSIT, SNRNP70, COPZ1, EPS15L1, YAE1, PFKL, UPF1, TWNK, YARS1, SARS2, C1QBP, RPS6, TUFM, MTOR, LRPPRC, POLR1C, ASAH1, DGKK, WDR77, ZBTB1, HNRNPH3, EMD, HNRNPDL,
MYL12B, ERG28, GAA, RPS29, IKBKG, AK2, GYS1, RBM14, GNB2, LIN7C, CCT5, SLIRP, ARHGEF10L, ATG5, RPL4, PDS5A, NUCLEOLIN, VDAC3, SEPTIN10, FGD4, H2BC21, RBMX, ACACA, DDB1, EEF1G,
ECPAS, CLIC2, VCAM1, IDI1, GLRX3, SLC25A3, VTI1A, SMC1A, NIBAN2, EIF3G, TMPO, SEC31A, CAP1, DRG1, VANGL1, SUPT5H, DDX17, PRDX5, WASHC4, RAB8A, PLEKHF2, SUSD1, SLC30A9, MX1, BCAP31,
EPS8, PNP, CLTCL1, IDS, GTF2I, IPO5, SLC3A2, APOL2, MCM3, S100A14, SNX1, CD63, VPS33A, SEC61B, SF3A1, HLA-C, PTP4A1, CST4, DDX18, DSC2, FBL, TFAM, RPL26, YWHAB, ZWINT,
TUBA1A, SNX5, LARP4B, KRT14, MAPK7, HSPA7, NME2P1, OLA1, TIAL1, H2AC25, TRPM7, CENPV, RHEB, TTC9C, MYH11, RANGAP1, PPM1A, NELL1, MARK2, PTPN23, NAA38, CNN2, ASNS, LARP1, H2AC14,
H2AC1, AKT1, HADHB, CAT, CD44, SF1, AARS1, H2BC15, VSNL1, KARS1, MAPK3, GPC4, VPS18, NDUFS1, FTSJ3, H2AZ2, EPN1, PTGES3, MYL4, RPS10, MYDGF, CALR, NCAPG, GOLGA7, KHSRP,
EIF5A, CHD3, KIF1A, ARHGEF1, ILK, PICALM, HBG1, NOP2, GSTT1, CRKL, MDH2, SF3B3, SEC22B, SRP14, CPSF6, RCBTB1, HSPA9, PSMB6, XRCC5, RSL1D1, CD2AP, PSMB3, PSIP1, ITGB4, VASP,
SUMO2, PRMT5, NUP205, CSE1L, ARL1, RPLP1, RPL5, ARL2, PIK3R2, SMAD2, TRIM21, ANXA4, BPNT1, KANK2, PSMB5, RASSF5, GANAB, CCND1, GPRC5A, TPX2, EIF3H, DHX30, ITSN2, SYNJ2BP, ADD1,
SARS1, TBK1, SHB, APOB, PPP4R3A, COBLL1, VPS4A, RPS21, S100A2, EXOC7, COPG1, ENO2, H4C6, ILF2, NUP50, PTPRD, NACA, NDUFA9, GPA33, WASF2, KPNA4, SNRPD2, PRICKLE1, BLOC1S6, KRT1,
LPCAT2, LGMN, LGALS3BP, SGK3, SCRIB, NCOA7, RAB21, ACTC1, TGM2, PLA2G4A, TXLNG, EPDR1, UBAP2L, MAPKAPK3, URGCP, YWHAQ, GEMIN4, CPSF7, GDI2, S100A16, SRSF1, AMPD1, MAPK8IP3, TTLL12, YTHDC2,
SIPA1, ABCE1, RSU1, TARDBP, ITGA3, SEC24C, EPRS1, CNBP, RFC4, NONO, PRDX1, SNRPD1, EIF3A, ACTR1A, RCC2, SERPINB3, CALML5, PGK1, PABPN1, HTT, CELF2, RPL35, GET3, ATP6V1H, TYMS,
APRT, PHB2, PGAM1, MYOF, KLC2, MLEC, USE1, ACOT13, RAB11B, CNPY3, HNRNPF, SACM1L, U2AF2, ATP5F1B, ALB, CYP4Z2P, KLHL9, H1-4, YWHAH, ZG16B, PSMA5, RAB5B, FLOT1, RPS28, SPECC1L,
ACLY, SDCBP, TUBB1, PDIA6, ZYX, GLYR1, CPNE1, DST, RPL7A, TRMT61B, H2BC5, WDR45B, H2BC18, RPS6KA1, PDIA4, ATP6V1C1, VDAC1, GRIPAP1, HK1, SAR1A, SRSF5, BCAP29, EXOC2, ATP2B4, G3BP1,
CEP78, UBB, ULK3, PPP1R9B, MBNL1, CSNK2A1, STXBP3, DDOST, COPB1, PTPN13, H2BC12, PRTN3, TMEM160, IGLC2, MRPL38, GTF2B, AGL, ATP5ME, ALYREF, XPO5, PRPF3, AP2A2, RO60, NRAS, RAP1GDS1,
PFKP, CPVL, NQO1, GSTP1, PSMC4, EPB41L2, FAM91A1, HSPA1L, NAT10, TBC1D15, BLVRB, TNK1, H2AC20, HSPA4, RABL6, XPO7, UHRF1, COMT, SHMT2, ANP32A, RAB10, CCT7, VPS4B, PPA1, MCAM,
GTF3C3, HNRNPK, TCERG1, ITGA2, RHOA, FEN1, UBE3A, LMO7, SORBS1, PSMC2, LYZ, RMND1, AGFG1, CTSA, MARCKS, SNAP23, SF3B2, DNAJC8, CCT4, ATP2A3, DOCK5, DEFA1, RPL27A, GART, LGALS1,
SEC23A, AGO1, CAPZA1, TXN, ATXN2L, SRSF7, DEFA4, VAV2, NSMAF, LRP10, NECAP2, NDUFA2, NEDD4, TARS1, TIMM9, PLEK2, ARL6IP1, HNRNPUL1, GOLGB1, HSPA2, SLC25A33, FBXO22, UBE2I, ARF4, SEC23B,
ANKFY1, DBN1, GAK, CHCHD3, SNX13, EIF3E, RUVBL2, TEC, SWAP70, SLC2A14, MYO1A, RPL18A, SRRM2, SCAMP2, APEX1, SERPINB4, PIK3C2B, PRPF4, TACSTD2, PARD3, SSB, SNX14, TRIM28, KCTD10, VDAC2,
YES1, PLEKHH1, PTGES2, TJP2, STK3, H2AC13, MYBBP1A, MPP1, UBA52, PDCD6IP, RAB15, CDC42BPB, SPR, CUL1, PTBP1, NEDD8, UNC93B1, RABL3, APMAP, BAG3, PLEC, UQCRC1, SEC24B, PWP1, XRN2,
GFAP, IQGAP2, PDCD6, EEF2, AP1M2, RPL10A, RPL30, ERBB2, MDN1, TXNDC5, WDR36, KRT80, CSTB, JUP, RPLP0, RANBP2, F7, CYC1, PIGK, PPIB, MRPS28, STX18, PDPK1, EXOC8, SLC25A5,
DEFA3, MAP1B, SEC61A1, RANBP6, HBA2, PTPN6, H2AC6, ATG7, RAB2A, HNRNPD, FSCN1, FNIP1, LTF, HBE1, MAP2K4, STX16, SMC2, RPS26, LDHB, RPL24, NUAK1, SYNE2, RBM39, SRP68, USP25,
PRKAA1, DOCK1, TIA1, NUDC, LSM3, KRT6B, RPL21, FKBP10, NAP1L4, MRPS34, PRKAA2
